aryl hydrocarbon receptor binding
Mus musculus, Gene Ontology annotations

Binding to an aryl hydrocarbon receptor.

Identifier: GO:0017162
Parent terms: is a signaling receptor binding; is a RNA polymerase II-specific DNA-binding transcription factor binding
Aspect: molecular function
Evidence codes: IEA electronic annotation; IPI physical interaction; ISO sequence orthology

Genes annotated directly (5):
- Ahr (aryl-hydrocarbon receptor): enables, IPI with Arnt PMID:24001774
- Aip (aryl-hydrocarbon receptor-interacting protein): enables, IPI with Ahr (has input Ahr) PMID:9083006
- Arnt2 (aryl hydrocarbon receptor nuclear translocator 2): enables, IPI with Ahr PMID:8657146
- Bmal1 (basic helix-loop-helix ARNT like 1): enables, ISO
- Taf4 (TATA-box binding protein associated factor 4): enables, ISO

Genes annotated directly: enables, IEA; ISO (4):
- Arnt (aryl hydrocarbon receptor nuclear translocator)
- Ncoa2 (nuclear receptor coactivator 2)
- Taf6 (TATA-box binding protein associated factor 6)
- Tbp (TATA box binding protein)
